Organism: Homo sapiens
Source: Harmonizome dataset Reactome Pathways 2014
Set type: pathway

Genes (23):
- SUOX (sulfite oxidase)
- CDO1 (cysteine dioxygenase type 1)
- MRI1 (methylthioribose-1-phosphate isomerase 1)
- ENOPH1 (enolase-phosphatase 1)
- AHCY (adenosylhomocysteinase)
- MAT1A (methionine adenosyltransferase 1A)
- MTRR (5-methyltetrahydrofolate-homocysteine methyltransferase reductase)
- ETHE1 (ETHE1 persulfide dioxygenase)
- MTAP (methylthioadenosine phosphorylase)
- GCLM (glutamate-cysteine ligase modifier subunit)
- ADI1 (acireductone dioxygenase 1)
- GOT1 (glutamic-oxaloacetic transaminase 1)
- CSAD (cysteine sulfinic acid decarboxylase)
- GCLC (glutamate-cysteine ligase catalytic subunit)
- SLC25A10 (solute carrier family 25 member 10)
- TST (thiosulfate sulfurtransferase)
- CNDP2 (carnosine dipeptidase 2)
- CBS (cystathionine beta-synthase)
- CTH (cystathionine gamma-lyase)
- MTR (5-methyltetrahydrofolate-homocysteine methyltransferase)
- APIP (APAF1 interacting protein)
- SQOR (sulfide quinone oxidoreductase)
- BHMT (betaine--homocysteine S-methyltransferase)

Gene list: Sulfur amino acid metabolism
The chemical reactions and pathways involving amino acids containing sulfur, comprising cysteine, homocysteine, methionine and selenocysteine. (Gene Ontology, GO_0000096)
Link: http://www.reactome.org/PathwayBrowser/#/R-HSA-1614635
